mannosyl-oligosaccharide 1,3-1,6-alpha-mannosidase activity
Homo sapiens, Gene Ontology annotations

Catalysis of the hydrolysis of the terminal (1->3)- and (1->6)-linked alpha-D-mannose residues in the mannosyl-oligosaccharide Man(5)(GlcNAc)(3).

Identifier: GO:0004572
Synonyms: mannosyl-oligosaccharide (1->3)-(1->6)-alpha-mannosidase activity; mannosyl-oligosaccharide (1->3,6)-alpha-mannosidase activity; mannosyl-oligosaccharide (1->3/6)-alpha-mannosidase activity
Parent terms: is a mannosyl-oligosaccharide mannosidase activity
Aspect: molecular function
Evidence codes: EXP inferred from experiment; IEA electronic annotation; TAS traceable author statement

Genes annotated directly (2):
- MAN2A1 (mannosidase alpha class 2A member 1): enables, EXP PMID:36280670; TAS PMID:8524845; IEA
- MAN2A2 (mannosidase alpha class 2A member 2): enables, IEA
